GO Biological Process Annotations 2025
Organism: Homo sapiens
Source: Harmonizome
curated annotations of genes with biological processes

## retinal pigment epithelium development
The progression of the retinal pigment epithelium over time, from its initial formation to the mature structure. The retinal pigment epithelium is the melanin-containing layer of cells between the retina and the choroid that absorbs scattered and reflected light and removes waste products produced by the photoreceptor cells. (Gene Ontology, GO_0003406)
Genes: CLDN19, CLDN3, MFSD2A, PAX2

## indole-containing compound catabolic process
The chemical reactions and pathways resulting in the breakdown of compounds that contain an indole (2,3-benzopyrrole) skeleton. (Gene Ontology, GO_0042436)
Genes: ACMSD, IDO1, IL4I1, KMO, KYNU

## lipid hydroperoxide transport
The directed movement of a lipid hydroperoxide into, out of or within a cell, or between cells, by means of some agent such as a transporter or pore. (Gene Ontology, GO_1901373)
Genes: SYCP2

## D-ribose catabolic process
The chemical reactions and pathways resulting in the breakdown of D-ribose (ribo-pentose). (Gene Ontology, GO_0019303)
Genes: NUDT5

## spermidine catabolic process
The chemical reactions and pathways resulting in the breakdown of spermidine, N-(3-aminopropyl)-1,4-diaminobutane. (Gene Ontology, GO_0046203)
Genes: PAOX

## neural tube formation
The formation of a tube from the flat layer of ectodermal cells known as the neural plate. This will give rise to the central nervous system. (Gene Ontology, GO_0001841)
Genes: SLC39A12

## valine catabolic process
The chemical reactions and pathways resulting in the breakdown of valine, 2-amino-3-methylbutanoic acid. (Gene Ontology, GO_0006574)
Genes: ALDH6A1, HIBADH, HIBCH

## lymphoid lineage cell migration
Genes: BCL11B

## dADP biosynthetic process
The chemical reactions and pathways resulting in the formation of dADP, deoxyadenosine diphosphate (2'-deoxyadenosine 5'-diphosphate). (Gene Ontology, GO_0006173)
Genes: AK5

## negative regulation of dopaminergic neuron differentiation
Genes: GSK3B

## L-cysteine catabolic process
The chemical reactions and pathways resulting in the breakdown of L-cysteine, the L-enantiomer of 2-amino-3-mercaptopropanoic acid, i.e. (2R)-2-amino-3-mercaptopropanoic acid. (Gene Ontology, GO_0019448)
Genes: AGXT, CDO1, CSAD, LOC102724560

## regulation of T-helper 1 cell activation
Any process that modulates the frequency, rate or extent of T-helper 1 cell activation. (Gene Ontology, GO_2000517)
Genes: XCL1

## cellular response to raffinose
Genes: ZFP36L1

## positive regulation of synaptic vesicle recycling
Any process that activates or increases the frequency, rate or extent of synaptic vesicle recycling. (Gene Ontology, GO_1903423)
Genes: ABCA13, NLGN1, PLAA, TOR1A

## negative regulation of acrosome reaction
Any process that stops, prevents or reduces the frequency, rate or extent of acrosome reaction. (Gene Ontology, GO_1902225)
Genes: SPINK13

## regulation of superoxide dismutase activity
Any process that modulates the frequency, rate or extent of superoxide dismutase activity. (Gene Ontology, GO_1901668)
Genes: SIRT3, SZT2

## fructosamine metabolic process
The chemical reactions and pathways involving fructosamine, a fructose molecule containing an amino group in place of a hydroxyl group. (Gene Ontology, GO_0030389)
Genes: ALDH1A1, FN3K

## basal dendrite arborization
Genes: NRP1, SEMA3A, TAOK2

## 'de novo' L-methionine biosynthetic process
Genes: BHMT

## peptide secretion
The controlled release of a peptide from a cell or a tissue. (Gene Ontology, GO_0002790)
Genes: EDN1, EDN3, EXOC3L1

## cellular response to cocaine
Any process that results in a change in state or activity of a cell (in terms of movement, secretion, enzyme production, gene expression, etc.) as a result of a cocaine stimulus. Cocaine is a crystalline alkaloid obtained from the leaves of the coca plant. (Gene Ontology, GO_0071314)
Genes: CRHBP, TGM2

## mesodermal cell fate specification
The cell fate determination process in which a cell becomes capable of differentiating autonomously into a mesoderm cell in an environment that is neutral with respect to the developmental pathway; upon specification, the cell fate can be reversed. (Gene Ontology, GO_0007501)
Genes: EYA2, HOXA11, PAX2, SIX2

## male genitalia development
The process whose specific outcome is the progression of the male genitalia over time, from its formation to the mature structure. (Gene Ontology, GO_0030539)
Genes: HSD17B3, LHCGR, SHH, TBX3, WT1

## alpha-beta T cell proliferation
The expansion of an alpha-beta T cell population by cell division. (Gene Ontology, GO_0046633)
Genes: ELF4

## myoblast fate commitment
The process in which the developmental fate of a cell becomes restricted such that it will develop into a myoblast. A myoblast is a mononucleate cell type that, by fusion with other myoblasts, gives rise to the myotubes that eventually develop into skeletal muscle fibers. (Gene Ontology, GO_0048625)
Genes: EPAS1, IFRD1, TCF7L2

## response to melanocyte-stimulating hormone
Genes: MC4R, POMC, SLC24A4

## negative regulation of gastric acid secretion
Any process that decreases the rate frequency or extent of gastric secretion. Gastric secretion is the regulated release of gastric acid (hydrochloric acid) by parietal or oxyntic cells during digestion. (Gene Ontology, GO_0060455)
Genes: PTGER3, SCT, TFF2

## negative regulation of urine volume
Any process that decreases the amount of urine excreted from the body over a unit of time. (Gene Ontology, GO_0035811)
Genes: ADCY6, AVPR2

## NLRP1 inflammasome complex assembly
Genes: NLRP1

## L-asparagine import across plasma membrane
Genes: SLC38A3

